GOBP_RESPONSE_TO_WORTMANNIN
Mus musculus, MSigDB 2026.2.Mm, GO biological process

response to wortmannin

Exact source: GO:1904567

Members (5):
- Abcc2 (ATP-binding cassette, sub-family C member 2)
- Cdc5l (cell division cycle 5-like)
- Cdc5lrt8 (cell division cycle 5 like, retrotransposed 8)
- Cdc5lrt9 (cell division cycle 5 like, retrotransposed 9)
- Fgf2 (fibroblast growth factor 2)
